colorectal adenoma
Danio rerio, Alliance of Genome Resources disease annotations

An intestinal benign neoplasm that has material basis in epithelial tissue of glandular origin and is located in colon and located in rectum.

Identifier: DOID:0050860
Parent terms: is a intestinal benign neoplasm; is a adenoma; is a Colorectal Neoplasms
Evidence codes: IEA electronic annotation

Associated genes (29):
- selenop (selenoprotein P): marker via orthology, IEA based on SELENOP (Hsa)
- gstm.2 (glutathione S-transferase mu tandem duplicate 2): implicated via orthology, IEA based on GSTM1 (Hsa)
- fosab (Fos proto-oncogene, AP-1 transcription factor subunit b): marker via orthology, IEA based on FOS (Hsa)
- jun (Jun proto-oncogene, AP-1 transcription factor subunit): marker via orthology, IEA based on JUN (Hsa)
- fosaa (Fos proto-oncogene, AP-1 transcription factor subunit a): marker via orthology, IEA based on FOS (Hsa)
- cyp24a1 (cytochrome P450 family 24 subfamily A member 1): implicated via orthology, IEA based on CYP24A1 (Hsa)
- smad4b (SMAD family member 4b): marker via orthology, IEA based on SMAD4 (Hsa)
- smad4a (SMAD family member 4a): marker via orthology, IEA based on SMAD4 (Hsa)
- txnrd3 (thioredoxin reductase 3): marker via orthology, IEA based on TXNRD3 (Hsa)
- ezh2 (enhancer of zeste 2 polycomb repressive complex 2 subunit): marker via orthology, IEA based on EZH2 (Hsa)
- gpx2 (glutathione peroxidase 2): marker via orthology, IEA based on GPX2 (Hsa)
- raf1b (Raf-1 proto-oncogene, serine/threonine kinase b): marker via orthology, IEA based on RAF1 (Hsa)
- gstp1.2 (glutathione S-transferase pi 1.2): implicated via orthology, IEA based on GSTP1 (Hsa)
- ttr (transthyretin (prealbumin, amyloidosis type I)): marker via orthology, IEA based on TTR (Hsa)
- raf1a (Raf-1 proto-oncogene, serine/threonine kinase a): marker via orthology, IEA based on RAF1 (Hsa)
- f5 (coagulation factor V): marker via orthology, IEA based on F5 (Hsa)
- gpx3 (glutathione peroxidase 3): marker via orthology, IEA based on GPX3 (Hsa)
- selenoh (selenoprotein H): marker via orthology, IEA based on SELENOH (Hsa)
- tnfrsf1a (tumor necrosis factor receptor superfamily, member 1a): marker via orthology, IEA based on TNFRSF1A (Hsa)
- birc7 (baculoviral IAP repeat containing 7): marker via orthology, IEA based on BIRC7 (Hsa)
- gstm.1 (glutathione S-transferase mu, tandem duplicate 1): implicated via orthology, IEA based on GSTM1 (Hsa)
- mir193b (microRNA 193b): marker via orthology, IEA based on MIR193B (Hsa)
- ptgis (prostaglandin I2 (prostacyclin) synthase): implicated via orthology, IEA based on PTGIS (Hsa)
- mapk8a (mitogen-activated protein kinase 8a): implicated via orthology, IEA based on MAPK8 (Hsa)
- gstp1.1 (glutathione S-transferase pi 1.1): implicated via orthology, IEA based on GSTP1 (Hsa)
- mapk8b (mitogen-activated protein kinase 8b): implicated via orthology, IEA based on MAPK8 (Hsa)
- ptch1 (patched 1): marker via orthology, IEA based on PTCH1 (Hsa)
- sephs3 (selenophosphate synthetase 3): marker via orthology, IEA based on SEPHS2 (Hsa)
- selenos (selenoprotein S): marker via orthology, IEA based on SELENOS (Hsa)
